# mitochondrial complex IV deficiency, nuclear type 12

Organism: Homo sapiens
Source: GenCC gene-disease validity submissions

Genes (1):
- PET100 (PET100 cytochrome c oxidase chaperone): strong (autosomal recessive, Ambry Genetics); strong (autosomal recessive, G2P); strong (autosomal recessive, PanelApp Australia) PMID:24462369 PMID:25293719

Identifier: MONDO:0033646
